Organism: Homo sapiens
Source: Harmonizome dataset Reactome Pathways 2014
Set type: pathway

Genes (83):
ACE, ACE2, ACHE, AGT, ANPEP, ATP6AP2, BCHE, CDX2, CGA, CGB3, CMA1, CPA3, CPB1, CPB2, CPE, CPN1, CTNNB1, CTSD, CTSG, CTSZ, DPP4, ENPEP, ERO1A, ERO1B, EXOC1,
EXOC2, EXOC3, EXOC4, EXOC5, EXOC6, EXOC7, EXOC8, FFAR1, FFAR4, FSHB, GATA4, GCG, GH1, GHRL, GIP, GNAT3, GNB3, GNG13, GPR119, GRP, GZMH, IGF1, INHA, INHBA, INHBB,
INHBC, INHBE, INS, ISL1, KIF5A, KIF5B, KIF5C, KLF4, LEP, LHB, MBOAT4, MME, MYO5A, PAX6, PCSK1, PCSK2, PLA2G7, POMC, RAB27A, REN, SEC11A, SEC11C, SLC30A5, SLC30A6, SLC30A7,
SLC30A8, SPCS1, SPCS2, SPCS3, STX1A, TCF7L2, TSHB, VAMP2

Set: Peptide hormone metabolism
Link: http://www.reactome.org/PathwayBrowser/#/R-HSA-2980736
